Set: glycogenolysis Homo sapiens PWY-5941
Species: Homo sapiens
Database: Enrichr library HumanCyc 2016
Set type: genes taking part in a curated pathway
Resource: http://humancyc.org/

Genes (9):
AGL G6PC1 G6PC2 G6PC3 PGM1 PGM2 PYGB PYGL PYGM
